Gene list: RES complex
Species: Homo sapiens
Database: Enrichr library Jensen COMPARTMENTS
Set type: proteins located in a subcellular compartment
Resource: http://compartments.jensenlab.org/

Genes (200):
AARS1, ACER3, ADSL, AKR1D1, ALDOB, AMY2B, AP2A2, APOBEC3H, APOE, ARF6, ASXL3, ATP8A1, ATP8A2, AWAT2, B4GALT5, BCLAF1, BDP1, BRWD3, BUD13, BUD31, C1GALT1C1, CASP6, CCR5, CD248, CEBPB,
CELA3B, CFAP20, CHD7, CHST3, CLEC10A, CLEC3B, COA7, COL18A1, CPM, CYP26B1, DALIR, DDX46, DELE1, DENND5A, DESI2, DGCR8, DHRS9, DICER1, DNAJA1, DNAJA2, DNAJC9, DPP9, DRD4, DROSHA, E2F7,
EHD1, EPHX2, F2, FABP9, FAM3B, FNDC3A, FOXD3, FUT3, GABRB2, GATA2, GCAT, GNB1L, GPR161, HAS2, HFM1, HOGA1, HPX, HSA-MIR-101-3P, HSA-MIR-10B-5P, HSA-MIR-134-5P, HSA-MIR-15B-5P, HSA-MIR-202-3P, HSA-MIR-23B-3P, HSA-MIR-33A-5P, HSA-MIR-503-5P,
IARS1, IFNA1, IL6, IMMT, IMPA1, IMPA2, IMPACT, IMPDH1, IMPDH2, ITGA2, ITGB6, ITIH4, IZUMO2, KCNC3, KCTD1, KCTD7, LARS1, LAT2, LDLRAP1, LINS1, LMBR1, LMTK1, LMX1A, LRAT, LSS,
LYPD4, MAMLD1, MDM2, MECOM, MECP2, MICALL1, MIER1, MIR1204, NECAB2, NR1I2, NR1I3, PACSIN2, PAGE2, PAGE3, PARL, PARPBP, PDCD7, PDE2A, PDLIM1, PERP, PHB2, PHF5A, PIDD1, PLB1, PLEKHB2,
PLPPR4, PNMA2, PNPLA2, POLA1, PPP3CC, PRAC1, PRKCE, PRNP, PRODH, PRRT2, PVT1, R3HCC1L, RAB11A, RAB11FIP2, RAB17, RAB38, RAB3IP, RAB6A, RAB8A, RABGEF1, RAD51, RARG, RBBP6, RBFOX1, RBM14-RBM4,
RBM4, RBMX2, RFX6, RGS13, RGS18, RHO, RPA1, RPE65, RPL10, RTCB, SCAF11, SCAI, SCN2A, SERPINB4, SF3A1, SF3A2, SF3A3, SF3B1, SF3B2, SF3B3, SF3B4, SF3B5, SGMS1, SGMS2, SIVA1,
SKIC3, SLC25A40, SLC26A1, SMARCD3, SPICE1, SSR1, ST6GALNAC1, STC1, STRA6, STX6, TBC1D14, TGFA, TMEM79, TNF, TP53, TP53AIP1, TP63, TRIM32, TSHB, TSPAN7, TXNL4B, TYRO3, VAMP3, YY2, ZFP42
